# extrinsic apoptotic signaling pathway via death domain receptors

Organism: Danio rerio
Source: Gene Ontology annotations
Aspect: biological process
Evidence codes: IBA biological aspect of ancestor; IEA electronic annotation

The series of molecular signals in which a signal is conveyed from the cell surface to trigger the apoptotic death of a cell. The pathway starts with a ligand binding to a death domain receptor on the cell surface, and ends when the execution phase of apoptosis is triggered.

Genes annotated directly (2):
- dedd2 (death effector domain containing 2): involved in, IBA
- casp8ap2 (caspase 8 associated protein 2): involved in, IBA; IEA

Further genes annotated to more specific terms (1):
- tnfrsfa (tumor necrosis factor receptor superfamily, member a)

Identifier: GO:0008625
Synonyms: induction of apoptosis via death receptors
Parent terms: is a extrinsic apoptotic signaling pathway
Child terms with annotated genes: TRAIL-activated apoptotic signaling pathway (1)
